Organism: Homo sapiens
Source: Enrichr library DisGeNET
Set type: genes associated with a disease
Resource: https://www.disgenet.org

Genes (11):
CDC45, RAB23, BBS9, BMP2, ZIC1, RECQL4, IL11RA, FGFR1, FGFR2, IFT122, KRAS

Gene set: Sagittal craniosynostosis
